hyposulfatemia
Mus musculus, Mouse Genome Informatics, Mammalian Phenotype annotations of single-gene genotypes

abnormally low concentration of sulfate in the circulating blood

Identifier: MP:0002853
Synonyms: hyposulfataemia; hyposulphataemia
Parent terms: is a abnormal circulating sulfate level; is a decreased circulating mineral level

Genes whose perturbation gives this phenotype (2):
- Slc26a1 (solute carrier family 26 (sulfate transporter), member 1): Slc26a1<tm1Mark>/Slc26a1<tm1Mark> PMID:20160351
- Slc13a1 (solute carrier family 13 (sodium/sulfate symporters), member 1): Slc13a1<tm1Mark>/Slc13a1<tm1Mark> PMID:14578452; Slc13a1<tm1Mark>/Slc13a1<+> PMID:14578452
